inward rectifier potassium channel inhibitor activity
Rattus norvegicus, Gene Ontology annotations

Binds to and stops, prevents, or reduces the activity of an inwardly rectifying potassium channel.

Identifier: GO:0070320
Parent terms: is a potassium channel inhibitor activity
Aspect: molecular function
Evidence codes: ISO sequence orthology

Genes annotated directly (1):
- Cav1 (caveolin 1): enables, ISO
